cone-rod dystrophy 15
Rattus norvegicus, Rat Genome Database disease ontology annotations

A cone-rod dystrophy that has material basis in homozygous mutation in the CDHR1 gene on chromosome 10q23.

Identifier: DOID:0111021
Synonyms: CORD15
Parent terms: is a cone-rod dystrophy
Evidence codes: ISO sequence orthology

Genes annotated directly (2):
- Cdhr1 (cadherin-related family member 1): ISO from OMIM; ISO from ClinVar PMID:16199547
- Rpe65 (retinoid isomerohydrolase RPE65): ISO from ClinVar PMID:25741868
